Organism: Homo sapiens
Source: Harmonizome dataset GeneRIF Biological Term Annotations
Set type: biological term
Association: gene-biological term associations from literature-supported statements describing functions of genes
Measurement: association by literature curation

Genes (49):
ACVR1, ADORA2A, AFP, AGPAT3, AGT, ALPP, BCL2, BFSP1, BMP1, C5, C5AR1, CAD, CASP3, CASQ2, CHKB, CTSD, CYP2D6, F2RL1, FABP1, GABRA1, GGT1, GOT1, GPLD1, GPT, HVCN1,
IFNG, IFNGR1, IL10, IL1A, IRF1, MAPT, MMUT, NAT8, NOS2, PCNA, PRKCA, PTPN11, RNASE1, SLC1A1, SLC1A2, SLC1A3, SLC1A6, SLC22A13, SLC5A1, SLC6A3, TNFRSF11B, TRAPPC2, TRAPPC8, TRAPPC9

Gene list: aspartate
